Asthmatic pulmonary eosinophilia
Homo sapiens, Enrichr library DisGeNET

Set type: genes associated with a disease
Resource: https://www.disgenet.org

Genes (19):
- LTC4S (leukotriene C4 synthase)
- CCR3 (C-C motif chemokine receptor 3)
- TXN (thioredoxin)
- P2RY12 (purinergic receptor P2Y12)
- STAT4 (signal transducer and activator of transcription 4)
- CD177 (CD177 molecule)
- EPX (eosinophil peroxidase)
- CCL2 (C-C motif chemokine ligand 2)
- CCL24 (C-C motif chemokine ligand 24)
- PIN1 (peptidylprolyl cis/trans isomerase, NIMA-interacting 1)
- IL25 (interleukin 25)
- IL4 (interleukin 4)
- HTR2A (5-hydroxytryptamine receptor 2A)
- IL17A (interleukin 17A)
- IL13 (interleukin 13)
- MYDGF (myeloid derived growth factor)
- IL33 (interleukin 33)
- IL5 (interleukin 5)
- IL11 (interleukin 11)
